G1/S-specific cyclin-D1 (CCND1)
Therapeutic Target Database, clinical trial target

Gene: CCND1
Synonyms: PRAD1 oncogene; PRAD1; Cyclin D1; BCL1; BCL-1 oncogene; BCL-1; B-cell lymphoma 1 protein
Function: Phosphorylation of RB1 allows dissociation of the transcription factor E2F from the RB/E2F complex and the subsequent transcription of E2F target genes which are responsible for the progression through the G(1) phase. Hypophosphorylates RB1 in early G(1) phase. Cyclin D-CDK4 complexes are major integrators of various mitogenenic and antimitogenic signals. Also substrate for SMAD3, phosphorylating SMAD3 in a cell-cycle-dependent manner and repressing its transcriptional activity. Component of the ternary complex, cyclin D1/CDK4/CDKN1B, required for nuclear translocation and activity of the cyclin D-CDK4 complex. Exhibits transcriptional corepressor activity with INSM1 on the NEUROD1 and INS promoters in a cell cycle-independent manner. Regulatory component of the cyclin D1-CDK4 (DC) complex that phosphorylates and inhibits members of the retinoblastoma (RB) protein family including RB1 and regulates the cell-cycle during G(1)/S transition.

Drugs by highest clinical status
Phase 3: ABT-263 (inhibitor)
Phase 1: Briciclib (inhibitor)
Investigative: 7-hydroxycoumarin (inhibitor); 3-(indole-3-yl)-4-phenyl-1H-pyrrole-2,5-dione (inhibitor); 3,4-di-(4-methoxyphenyl)-1H-pyrrole-2,5-dione (inhibitor); 3,4-diphenyl-1H-pyrrole-2,5-dione (inhibitor); 3-(4-methoxyphenyl)-4-phenyl-1H-pyrrole-2,5-dione (inhibitor); 4-[(3,5-diamino-1H-pyrazol-4-yl)diazenyl]phenol (inhibitor)
